Organism: Schizosaccharomyces pombe
Source: PomBase single-locus phenotype annotations

Genes whose perturbation gives this phenotype (14):
- cut7 (kinesin-5 family plus-end directed microtubule motor, bimC subfamily Cut7): NLS-cut7-ST (fusion_or_chimera, Not assayed or wild type, microscopy) PMID:25348260; NLS-cut7-T (fusion_or_chimera, Not assayed or wild type, microscopy) PMID:25348260
- sid1 (PAK-like GC kinase Sid1): sid1-239 (amino_acid_mutation, Not assayed or wild type, microscopy) PMID:10769201
- nda3 (beta-1 tubulin): nda3-KM311 (amino_acid_mutation, Not assayed or wild type, microscopy) PMID:14742702
- mto1 (gamma tubulin complex linker Mto1): mto1-9A1 (amino_acid_mutation, Not assayed or wild type, microscopy) PMID:19001497; mto1-9A2 (amino_acid_mutation, Not assayed or wild type, microscopy) PMID:19001497
- cdc11 (SIN component scaffold protein cdc11): cdc11-136 (amino_acid_mutation, Not assayed or wild type, microscopy) PMID:10769201
- sid2 (serine/threonine protein kinase (NDR family) Sid2): sid2-250 (amino_acid_mutation, Not assayed or wild type, microscopy) PMID:10769201
- mob1 (Sid2-Mob1 kinase complex regulatory subunit Mob1): mob1-N1 (amino_acid_mutation, Not assayed or wild type, microscopy) PMID:10769201
- csc1 (FHA domain-containing protein): csc1(FHA) (unknown, Not assayed or wild type, microscopy) PMID:38865179
- alp14 (microtubule polymerase alp14): alp14delta (deletion, microscopy) PMID:14742702
- ppa3 (protein phosphatase type 2A): ppa3-D82N (amino_acid_mutation, Not assayed or wild type, microscopy) PMID:38865179
- cdc14 (SIN component Cdc14): cdc14-118 (amino_acid_mutation, Not assayed or wild type, microscopy) PMID:10769201
- plo1 (Polo kinase Plo1): plo1-1 (amino_acid_mutation, Not assayed or wild type, microscopy) PMID:12546793
- pkl1 (kinesin-14 family minus-end directed microtubule motor Pkl1): pkl1-rigor(G580E) (amino_acid_mutation, Overexpression, microscopy) PMID:26031557
- alp7 (kinetochore-associated protein Alp7): alp7delta (deletion, microscopy) PMID:25057016

Further genes annotated to more specific terms (5):
mis6 sim4 nuf2 etd1 pab1

Phenotype: normal protein localization to mitotic spindle pole body during mitosis
A cell phenotype observed in the vegetative growth phase of the life cycle in which the localization of a protein to the mitotic spindle pole body is normal (i.e. indistinguishable from wild type) during mitosis.
Identifier: FYPO:0005709
Synonyms: normal protein localisation to mitotic spindle pole body during mitosis; normal protein localization to mitotic SPB during mitosis; normal protein localization to mitotic spindle pole body during mitotic nuclear division; normal protein localization to spindle pole body during mitosis during vegetative growth
Parent terms: is a normal protein localization during vegetative growth; is a normal protein localization to mitotic spindle pole body
Child terms with annotated genes: normal protein localization to mitotic spindle pole body during metaphase (4); normal protein localization to mitotic spindle pole body during anaphase (3)
